Organism: Mus musculus
Source: miEAA, miRWalk GO mature

microRNAs (17):
- mmu-miR-340-5p
- mmu-miR-223-3p
- mmu-miR-136-5p
- mmu-miR-15a-5p
- mmu-miR-362-5p
- mmu-miR-181a-5p
- mmu-miR-17-5p
- mmu-miR-297a-5p
- mmu-miR-26a-5p
- mmu-miR-324-3p
- mmu-miR-200a-3p
- mmu-miR-190a-5p
- mmu-miR-541-5p
- mmu-let-7b-5p
- mmu-miR-149-5p
- mmu-miR-9-5p
- mmu-miR-124-3p

microRNA set: GO0005912 adherens junction
